Organism: Homo sapiens
Source: miEAA, NPInter mature

microRNAs (22):
hsa-miR-1252-5p, hsa-miR-1258, hsa-miR-1265, hsa-miR-188-3p, hsa-miR-205-3p, hsa-miR-2054, hsa-miR-30b-3p, hsa-miR-3188, hsa-miR-3190-5p, hsa-miR-3202, hsa-miR-335-3p, hsa-miR-380-3p, hsa-miR-432-3p, hsa-miR-485-3p, hsa-miR-532-3p, hsa-miR-541-3p, hsa-miR-548k, hsa-miR-569, hsa-miR-579-3p, hsa-miR-651-5p, hsa-miR-664a-3p, hsa-miR-802

microRNA set: CXorf57
